Organism: Aspergillus nidulans FGSC A4
Source: Gene Ontology annotations
Aspect: molecular function
Evidence codes: IBA biological aspect of ancestor; IEA electronic annotation

Genes annotated directly (3):
- ANIA_01606 (annexin): enables, IBA; IEA
- ANIA_02427 (annexin): enables, IBA; IEA
- anxc4 (annexin ANXC4): enables, IBA; IEA

GO term: calcium-dependent phospholipid binding
Binding to a phospholipid, a class of lipids containing phosphoric acid as a mono- or diester, in the presence of calcium.
Identifier: GO:0005544
Parent terms: is a phospholipid binding
